Organism: Homo sapiens
Source: Enrichr library DisGeNET
Set type: genes associated with a disease
Resource: https://www.disgenet.org

Genes (9):
VCP, GRN, C9orf72, MAPT, PSEN1, TREM2, SQSTM1, TMEM106B, CHMP2B

Gene list: EEG with continuous slow activity
